Organism: Mus musculus
Source: Alliance of Genome Resources curated wild-type expression
Aspect: anatomical structure

Genes expressed here (63):
- Acvr1b (activin A receptor, type 1B): (TS20, RNA in situ) PMID:7577669
- Adgrg1 (adhesion G protein-coupled receptor G1): (TS23, RNA in situ) PMID:21267068
- Akr1b8 (aldo-keto reductase family 1, member B8): (TS23, RNA in situ) PMID:21267068
- Ap3m2 (adaptor-related protein complex 3, mu 2 subunit): (TS23, RNA in situ) PMID:21267068
- Arl5a (ADP-ribosylation factor-like 5A): (TS23, RNA in situ) PMID:21267068
- Atp6v0d1 (ATPase, H+ transporting, lysosomal V0 subunit D1): (TS23, RNA in situ) PMID:21267068
- Atp6v1c1 (ATPase, H+ transporting, lysosomal V1 subunit C1): (TS23, RNA in situ) PMID:21267068
- Atp6v1e1 (ATPase, H+ transporting, lysosomal V1 subunit E1): (TS23, RNA in situ) PMID:21267068
- Csdc2 (cold shock domain containing C2, RNA binding): (TS23, RNA in situ) PMID:21267068
- Ednrb (endothelin receptor type B): (TS23, RNA in situ) PMID:21267068
- Ephx1 (epoxide hydrolase 1, microsomal): (TS23, RNA in situ) PMID:21267068
- Faah (fatty acid amide hydrolase): (TS23, RNA in situ) PMID:21267068
- Fam181b (family with sequence similarity 181, member B): (TS22, RNA in situ) PMID:26407640
- Fdft1 (farnesyl diphosphate farnesyl transferase 1): (TS23, RNA in situ) PMID:21267068
- Gap43 (growth associated protein 43): (TS23, RNA in situ) PMID:12106019; (TS20, RNA in situ) PMID:12106019; 6 more
- Hoxb3 (homeobox B3): (TS20, RNA in situ) PMID:1582411
- Hs6st1 (heparan sulfate 6-O-sulfotransferase 1): (TS22, RNA in situ) PMID:15499561
- Isl1 (ISL1 transcription factor, LIM/homeodomain): (TS20, immunohistochemistry) PMID:22102600
- Larp1 (La ribonucleoprotein 1, translational regulator): (TS22, RNA in situ) PMID:10878606
- Lmtk3 (lemur tyrosine kinase 3): (TS23, RNA in situ) PMID:21267068
- Map3k12 (mitogen-activated protein kinase kinase kinase 12): (TS22, immunohistochemistry) PMID:15749080
- Map6 (microtubule-associated protein 6): (TS23, RNA in situ) PMID:21267068
- Msmo1 (methylsterol monoxygenase 1): (TS23, RNA in situ) PMID:21267068
- Nav1 (neuron navigator 1): (TS23, RNA in situ) PMID:21267068
- Npy2r (neuropeptide Y receptor Y2): (TS28, RNA in situ) PMID:9722158
- Ntrk3 (neurotrophic tyrosine kinase, receptor, type 3): (TS19, RNA in situ) PMID:8223273
- Osbpl3 (oxysterol binding protein-like 3): (TS23, RNA in situ) PMID:21267068
- Phox2b (paired-like homeobox 2b): (TS18, immunohistochemistry) PMID:22102600; (TS20, immunohistochemistry) PMID:22102600
- Plekha5 (pleckstrin homology domain containing A5): (TS23, RNA in situ) PMID:21267068
- Plp1 (proteolipid protein (myelin) 1): (TS21, immunohistochemistry) PMID:15139298
- Plxna3 (plexin A3): (TS24, RNA in situ) PMID:11241833
- Plxna4 (plexin A4): (TS24, RNA in situ) PMID:12591607
- Ppp2r1a (protein phosphatase 2, regulatory subunit A, alpha): (TS23, RNA in situ) PMID:21267068
- Prkcd (protein kinase C, delta): (TS23, RNA in situ) PMID:21267068; (TS21, knock-in reporter) PMID:23305608; 1 more
- Prpf18 (pre-mRNA processing factor 18): (TS23, RNA in situ) PMID:21267068
- Ptprg (protein tyrosine phosphatase receptor type G): (TS25, knock-in reporter) PMID:16782895; (TS22, knock-in reporter) PMID:16782895
- Reg3b (regenerating islet-derived 3 beta): (TS26, RNA in situ) PMID:21681751; (TS27, RNA in situ) PMID:21681751
- Ret (ret proto-oncogene): (TS22, RNA in situ) PMID:8306871; (TS21, RNA in situ) PMID:8306871
- Rfx5 (regulatory factor X, 5 (influences HLA class II expression)): (TS23, RNA in situ) PMID:21267068
- Rlig1 (RNA 5'-phosphate and 3'-OH ligase 1): (TS23, RNA in situ) PMID:21267068
- Rtn4r (reticulon 4 receptor): (TS21, RNA in situ) PMID:14664809
- Rtn4rl1 (reticulon 4 receptor-like 1): (TS21, RNA in situ) PMID:14664809
- Rtn4rl2 (reticulon 4 receptor-like 2): (TS21, RNA in situ) PMID:14664809
- Sestd1 (SEC14 and spectrin domains 1): (TS23, RNA in situ) PMID:21267068
- Six4 (sine oculis-related homeobox 4): (TS21, immunohistochemistry) PMID:9551859; (TS19, immunohistochemistry) PMID:9551859; 1 more
- Skor1 (SKI family transcriptional corepressor 1): (TS23, RNA in situ) PMID:21267068
- Slc16a7 (solute carrier family 16 (monocarboxylic acid transporters), member 7): (TS23, RNA in situ) PMID:21267068
- Slc25a38 (solute carrier family 25, member 38): (TS23, RNA in situ) PMID:21267068
- Snca (synuclein, alpha): (TS22, immunohistochemistry) PMID:20079841; (TS21, immunohistochemistry) PMID:20079841
- St6galnac5 (ST6 (alpha-N-acetyl-neuraminyl-2,3-beta-galactosyl-1,3)-N-acetylgalactosaminide alpha-2,6-sialyltransferase 5): (TS23, RNA in situ) PMID:21267068
- St8sia1 (ST8 alpha-N-acetyl-neuraminide alpha-2,8-sialyltransferase 1): (TS23, RNA in situ) PMID:21267068
- Stmn3 (stathmin-like 3): (TS23, RNA in situ) PMID:21267068
- Tagln3 (transgelin 3): (TS23, RNA in situ) PMID:21267068
- Tfap2a (transcription factor AP-2, alpha): (TS19, RNA in situ) PMID:1989904
- Th (tyrosine hydroxylase): (TS28, RNA in situ) PMID:14627719; (TS24, RNA in situ) PMID:14627719
- Tmeff2 (transmembrane protein with EGF-like and two follistatin-like domains 2): (TS23, RNA in situ) PMID:21267068
- Trpv2 (transient receptor potential cation channel, subfamily V, member 2): (TS23, RNA in situ) PMID:21267068
- Tspan17 (tetraspanin 17): (TS23, RNA in situ) PMID:21267068
- Tubb6 (tubulin, beta 6 class V): (TS23, RNA in situ) PMID:21267068
- Unc5b (unc-5 netrin receptor B): (TS23, RNA in situ) PMID:21267068
- Wipi2 (WD repeat domain, phosphoinositide interacting 2): (TS23, RNA in situ) PMID:21267068
- Zc2hc1a (zinc finger, C2HC-type containing 1A): (TS23, RNA in situ) PMID:21267068
- Zfp2 (zinc finger protein 2): (TS23, RNA in situ) PMID:21267068

Structure: inferior glossopharyngeal ganglion
Identifier: EMAPA:17153
Parent terms: is a glossopharyngeal ganglion
